Organism: Homo sapiens
Source: DSigDB
Evidence: PubChem bioassay activity

Targets (5):
- AHR (aryl hydrocarbon receptor): AhR Potency (uM) 2.28175 uM; Potency 3.7578 uM
- ESR1 (estrogen receptor 1): Potency 0.0841 uM; Potency 6.74 uM; Ratio Potency (uM) 9.89298 uM
- NFE2L2 (NFE2 like bZIP transcription factor 2): Ratio Potency (uM) 4.05727 uM
- TDP1 (tyrosyl-DNA phosphodiesterase 1): Potency 2.6609 uM; Potency 4.2172 uM
- YES1 (YES proto-oncogene 1, Src family tyrosine kinase): Potency 0.6884 uM

Compound: Axitinib
